microRNA set: positive regulation of hexokinase activity (GO:1903301)
Species: Homo sapiens
Database: miEAA, GO Annotations indirect mature

microRNAs (53):
hsa-miR-122-3p hsa-miR-1247-3p hsa-miR-1285-5p hsa-miR-1304-3p hsa-miR-1306-5p hsa-miR-188-5p hsa-miR-193a-3p hsa-miR-193b-3p hsa-miR-1976 hsa-miR-204-5p hsa-miR-211-5p hsa-miR-219b-3p hsa-miR-26b-5p hsa-miR-302f hsa-miR-3190-5p hsa-miR-34a-5p hsa-miR-3614-5p hsa-miR-3689d hsa-miR-377-5p hsa-miR-3925-3p hsa-miR-3926 hsa-miR-4279 hsa-miR-455-3p hsa-miR-4642 hsa-miR-4668-3p
hsa-miR-4698 hsa-miR-4714-3p hsa-miR-4722-3p hsa-miR-4740-3p hsa-miR-498-5p hsa-miR-515-5p hsa-miR-5197-5p hsa-miR-519e-5p hsa-miR-548s hsa-miR-605-5p hsa-miR-6086 hsa-miR-6134 hsa-miR-627-3p hsa-miR-629-3p hsa-miR-6499-3p hsa-miR-6500-3p hsa-miR-6516-5p hsa-miR-6727-3p hsa-miR-6747-3p hsa-miR-6807-5p hsa-miR-6832-3p hsa-miR-6851-5p hsa-miR-6866-3p hsa-miR-6870-3p hsa-miR-6880-5p
hsa-miR-766-3p hsa-miR-7847-3p hsa-miR-8063
